Kinase: TGFBR2 (transforming growth factor beta receptor 2)
Species: Homo sapiens
Database: KEA3, STRING library
Content: functional partners from STRING

Associated proteins (2195):
A1BG-AS1, A2M, ABCA1, ABCA2, ABCA7, ABCG2, ABI1, ABI2, ABI3, ABTB1, ACAN, ACE, ACP5, ACSL3, ACSL4, ACTA1, ACTA2, ACTB, ACTC1, ACTG1, ACTN1, ACTN2, ACTN4, ACTR1A, ACTR2,
ACVR1, ACVR1B, ACVR1C, ACVR2A, ACVR2B, ACVRL1, ADAM10, ADAM12, ADAM17, ADAMTS1, ADAMTS10, ADAMTS4, ADAMTS5, ADAMTS6, ADAMTS9, ADAMTSL1, ADAMTSL2, ADAMTSL4, ADCY3, ADGRA2, ADGRA3, ADGRB1, ADGRL3, ADH1B, ADRB2,
AFP, AGER, AGO2, AGRN, AGRP, AGTR1, AHNAK, AHSG, AICDA, AIF1, AIFM1, AJAP1, AK1, AKT1, ALB, ALCAM, ALDH1A1, ALDH2, ALG1, ALG11, ALG1L1P, ALG1L2, ALG2, ALK, ALOX5AP,
ALX1, ALX4, AMBP, AMER1, AMH, AMHR2, AMOT, ANGPT1, ANGPT2, ANGPTL2, ANGPTL4, ANK1, ANK2, ANK3, ANKAR, ANKHD1, ANKRD17, ANKRD26, ANKRD44, ANPEP, ANXA1, ANXA2, ANXA5, ANXA7, AP2B1,
AP4E1, AP5M1, APAF1, APBA1, APBA2, APBB1, APBB2, APC, APC2, APH1A, APIP, APLP1, APLP2, APOA1, APOB, APOE, APP, AR, ARAF, ARF1, ARF3, ARF4, ARF5, ARF6, ARHGAP27,
ARHGDIB, ARHGEF18, ARHGEF6, ARHGEF7, ARID1A, ARID2, ARL1, ARL10, ARL11, ARL13B, ARL14, ARL15, ARL16, ARL17A, ARL17B, ARL3, ARL4A, ARL4C, ARL4D, ARL5A, ARL5B, ARL5C, ARL6, ARL8A, ARL8B,
ARL9, ARPC1B, ARRB1, ARRB2, ASNS, ASPN, ASTE1, ASTN2, ATAD2B, ATF3, ATM, ATP12A, ATP5F1B, ATP7A, ATP8A2, ATR, ATRX, ATXN2, ATXN2L, AXIN1, AXIN2, AZI2, B2M, BACE1, BAG3,
BAMBI, BARD1, BARX1, BAX, BBS2, BCHE, BCL11B, BCL2L1, BCL2L11, BCL2L13, BCL3, BCL6, BCL9L, BDNF, BGLAP, BGN, BHLHE22, BHLHE40, BIRC2, BIRC3, BIRC5, BIRC6, BLMH, BMI1, BMP1,
BMP10, BMP15, BMP2, BMP2K, BMP3, BMP4, BMP5, BMP6, BMP7, BMP8A, BMP8B, BMPR1A, BMPR1B, BMPR2, BPTF, BRAF, BRCA1, BRCA2, BRD2, BRINP1, BSG, BTG2, BTRC, BUB1B, BUB1B-PAK6,
C1QB, C1QBP, C1QC, C1QTNF3, C3AR1, C4B, CA2, CABP1, CACNA1G, CACNB2, CACNB4, CALB1, CALB2, CALM1, CALM2, CALM3, CALR, CAMK2D, CANX, CAP1, CARD10, CARD11, CASK, CASKIN2, CASP1,
CASP3, CASP5, CASP6, CASP7, CASP8, CAT, CAV1, CAV2, CBL, CBLB, CBLC, CCDC185, CCL2, CCL3, CCL4, CCL5, CCN1, CCN2, CCN4, CCNA1, CCNA2, CCNB1, CCNB2, CCND1, CCND2,
CCND3, CCNE1, CCNE2, CCNG1, CCR1, CCR2, CCR5, CCRL2, CD19, CD200, CD24, CD247, CD274, CD28, CD302, CD34, CD3E, CD4, CD40, CD40LG, CD44, CD68, CD69, CD80, CD82,
CD86, CD8A, CD9, CD93, CDC25A, CDC25B, CDC27, CDC34, CDC42, CDC6, CDH1, CDH11, CDH17, CDH2, CDH5, CDK1, CDK12, CDK13, CDK19, CDK2, CDK4, CDK5, CDK5R1, CDK6, CDKN1A,
CDKN1B, CDKN1C, CDKN2A, CDKN2B, CDKN2C, CDKN3, CDX2, CEBPA, CEBPB, CEBPD, CELSR1, CELSR2, CENPE, CENPF, CERS1, CFH, CFL1, CFL2, CGN, CHEK1, CHEK2, CHKA, CHKB, CHL1, CHRD,
CHRDL1, CHRNA7, CHRNB1, CHST14, CHUK, CILP, CITED2, CLCF1, CLEC3B, CLIC1, CLIC2, CLIC3, CLIC4, CLIC5, CLIC6, CLIP4, CLK1, CLTC, CLU, CNN1, CNTN1, CNTN2, CNTN3, CNTN4, CNTN5,
CNTN6, COL10A1, COL11A1, COL11A2, COL12A1, COL13A1, COL14A1, COL16A1, COL19A1, COL1A1, COL1A2, COL21A1, COL22A1, COL25A1, COL2A1, COL3A1, COL4A1, COL4A2, COL4A3, COL4A5, COL5A1, COL5A2, COL5A3, COL6A1, COL6A2,
COL6A3, COL7A1, COL8A1, COL9A1, COL9A2, COMT, COPS3, CORIN, COX5A, CPLANE2, CRABP1, CRABP2, CREB1, CREBBP, CRELD1, CRIM1, CRIPTO, CRK, CRKL, CRP, CSF1, CSF1R, CSF2, CSF2RB, CSMD3,
CSNK2A1, CSNK2A2, CSNK2A3, CSNK2B, CSPG4, CSRP3, CTBP2, CTCF, CTDNEP1, CTDSP1, CTDSP2, CTDSPL, CTLA4, CTNNB1, CTNND1, CTSB, CTSD, CTSH, CTSK, CTSS, CTSZ, CUL3, CXCL1, CXCL10, CXCL12,
CXCL14, CXCL5, CXCL8, CXCR1, CXCR2, CXCR3, CXCR4, CYBB, CYCS, CYLD, CYP19A1, CYP46A1, CYTIP, DAAM1, DAB2, DAPK1, DAXX, DAZAP2, DCC, DCN, DDR1, DDX18, DDX5, DERL1, DERL2,
DERL3, DGCR8, DICER1, DIRAS1, DIRAS2, DIRAS3, DKK1, DKK3, DLAT, DLEC1, DLG2, DLG5, DLK1, DLL4, DLX2, DLX5, DMC1, DMD, DNAJC27, DNMT1, DNMT3A, DNMT3B, DOCK2, DOCK8, DOK1,
DOK2, DOK3, DOK4, DOK5, DOK6, DOK7, DROSHA, DSC2, DSC3, DSG2, DSPP, DSTN, DTD2, DUSP1, DUSP12, DUSP16, DUSP2, DUSP22, DUSP26, DUSP4, DUSP5, DUSP6, DVL1, DVL2, DVL3,
DYNLRB1, DYNLT1, DYNLT4, DYRK1A, E2F1, E2F2, E2F3, E2F4, E2F5, E2F6, E2F7, E2F8, ECE1, EDN1, EDNRA, EDNRB, EFEMP2, EFNA1, EFNA2, EFNA3, EFNA4, EFNA5, EFNB1, EFNB2, EFNB3,
EGF, EGFLAM, EGFR, EGR1, EGR2, EGR3, EHBP1L1, EHF, EIF2A, EIF2S2, EIF3I, EIF4E, EIF4G2, ELF1, ELF3, ELF4, ELMO1, ELMO2, ELN, EMILIN1, EMP1, EMP3, ENG, ENO1, ENO2,
ENO3, ENO4, ENPP1, ENTHD1, EP300, EPAS1, EPCAM, EPN1, EPN2, EPN3, EPO, EPPIN, ERAS, ERBB2, ERBB3, ERBB4, ERBIN, EREG, ERLEC1, ERLIN2, ERN1, ESR1, ESR2, ETNK1, ETNK2,
ETS1, ETS2, EWSR1, EXO1, EXT2, EYA1, EYA2, EYS, EZH2, F10, F11, F11R, FAM174C, FAM177B, FANCC, FAS, FASLG, FAT1, FAT3, FAT4, FBLN1, FBLN2, FBLN5, FBN1, FBN2,
FBXO15, FBXW7, FCER1G, FCGR2A, FCGR2B, FEN1, FFAR4, FGA, FGF1, FGF10, FGF13, FGF18, FGF2, FGF3, FGF4, FGF6, FGF7, FGF8, FGF9, FGFBP3, FGFR1, FGFR2, FGFR3, FGFR4, FGFRL1,
FHIT, FKBP10, FKBP11, FKBP14, FKBP15, FKBP1A, FKBP1B, FKBP1C, FKBP2, FKBP3, FKBP4, FKBP5, FKBP6, FKBP7, FKBP8, FKBP9, FLCN, FLI1, FLII, FLNA, FLT1, FMN1, FMN2, FMNL1, FMOD,
FMR1, FN1, FNDC5, FNIP1, FOS, FOSB, FOSL1, FOSL2, FOXA1, FOXA2, FOXC1, FOXC2, FOXD3, FOXE1, FOXE3, FOXF1, FOXG1, FOXH1, FOXL2, FOXM1, FOXO1, FOXO3, FOXO4, FOXP1, FOXP2,
FOXP3, FRAT1, FRAT2, FRMPD2, FRS2, FRS3, FRZB, FST, FSTL1, FSTL3, FTO, FURIN, FUT8, FXR1, FXR2, FZD1, FZD10, FZD2, FZD3, FZD4, FZD5, FZD6, FZD7, FZD8, FZD9,
GAB2, GADD45A, GADL1, GAK, GALNT12, GAPDH, GAS1, GAS7, GATA1, GATA2, GATA3, GATA4, GATA5, GATA6, GBP3, GDF1, GDF10, GDF11, GDF15, GDF2, GDF3, GDF5, GDF6, GDF7, GDF9,
GEM, GFRA2, GGA1, GGA2, GGA3, GGT1, GGT2P, GGTLC3, GIPC1, GLI1, GLI2, GLI3, GLS, GLS2, GNA11, GNA13, GNA15, GNAS, GNG12, GNPDA2, GOPC, GP1BA, GPC1, GPC3, GPC5,
GPD1L, GPN2, GPT2, GPX3, GRAP, GRAP2, GRAPL, GRB2, GREM1, GREM2, GRID2IP, GRIP1, GRIP2, GRK2, GRK5, GRK6, GRN, GSDMA, GSDMB, GSDMC, GSK3A, GSK3B, GSN, GSTM4, GSTO1,
GSTO2, GSTP1, GYS1, GYS2, GZMB, H3-7, H4C1, H4C11, H4C12, H4C13, H4C14, H4C15, H4C16, H4C2, H4C3, H4C4, H4C5, H4C6, H4C8, H4C9, HACE1, HAMP, HAS2, HAUS3, HBB,
HBEGF, HCRT, HDAC1, HDAC2, HDAC4, HDAC7, HELZ2, HEY1, HEY2, HFE, HGF, HGS, HHEX, HHIP, HIC1, HIF1A, HIPK2, HIPK4, HIVEP2, HLA-A, HLA-DRA, HMGA2, HMGCR, HMOX1, HNF4A,
HNMT, HNRNPK, HOXA3, HOXB6, HOXD13, HOXD8, HPGD, HPRT1, HRAS, HSD11B1, HSP90AA1, HSP90AB1, HSP90B1, HSPA5, HSPA6, HSPA8, HSPB8, HSPBP1, HSPG2, HTRA1, HTRA2, HUNK, IBSP, ICAM1, ID1,
ID3, IDE, IDH1, IFNA17, IFNA2, IFNA21, IFNG, IFNGR1, IFNGR2, IFT122, IGDCC3, IGF1, IGF1R, IGF2, IGF2BP1, IGF2R, IGFBP3, IGFBP4, IGFBP5, IGFBP7, IGHV3-11, IGHV3-15, IGHV3-43D, IGHV4-38-2, IGLL1,
IGLL5, IHH, IKBKB, IKBKG, IL10, IL10RA, IL10RB, IL11, IL11RA, IL12RB1, IL12RB2, IL13, IL13RA1, IL15, IL16, IL17A, IL17F, IL18, IL1A, IL1B, IL1R1, IL1R2, IL1RN, IL2, IL23R,
IL2RG, IL3, IL4, IL4R, IL6, IL6R, IL6ST, IL7, IL7R, IL9, ILK, ILKAP, INF2, ING1, INHA, INHBA, INHBB, INHBC, INHBE, INPP5B, INPP5D, INPP5E, INPP5J, INPP5K, INPPL1,
INS, INS-IGF2, INVS, IP6K2, IPO11, IQGAP1, IRAK1, IREB2, IRF6, IRF8, IRS1, IRS2, IRS4, ITGA1, ITGA11, ITGA2, ITGA2B, ITGA3, ITGA4, ITGA5, ITGA6, ITGAE, ITGAM, ITGAV, ITGAX,
ITGB1, ITGB2, ITGB3, ITGB4, ITGB5, ITGB6, ITGB7, ITGB8, ITIH4, ITM2A, ITPKB, ITPKC, ITSN1, ITSN2, IVD, JAG1, JAG2, JAK1, JARID2, JUN, JUNB, JUND, JUP, KANK2, KAT2B,
KAT5, KCNIP2, KCNJ5, KCTD15, KDM1A, KDM1B, KDM5B, KDM6A, KDM6B, KDR, KIAA1614, KIF16B, KIF23, KIF3A, KIF3B, KIFC3, KIR3DL2, KIT, KITLG, KLF10, KLF11, KLF2, KLF4, KLF5, KLF6,
KLHL26, KMT2B, KMT2C, KMT2D, KRAS, KRIT1, KRT14, KRT18, KRT19, KRT5, KRT8, L1CAM, LACTB, LAMA4, LAMB3, LAMC1, LAMP2, LATS2, LDB3, LDLR, LEF1, LEFTY1, LEFTY2, LEP, LEPR,
LGALS1, LGALS3, LGALS4, LGR5, LHX4, LIF, LIFR, LIG4, LIN28A, LIN28B, LLGL2, LMNA, LMO1, LNX1, LNX2, LOC102724560, LONRF2, LONRF3, LOX, LOXL2, LOXL4, LPA, LPL, LPXN, LRCH3,
LRG1, LRGUK, LRIG1, LRIG2, LRIG3, LRIT1, LRIT3, LRP1, LRP10, LRP5, LRRC32, LRRC59, LRRC8C, LRRFIP1, LRRK2, LRRN4, LSP1, LTBP1, LTBP2, LTBP3, LTBP4, LTBR, LUM, LY75-CD302, LZTS1,
M6PR, MAF, MAGEA6, MAGI3, MAP2K1, MAP2K2, MAP2K4, MAP2K5, MAP2K7, MAP3K1, MAP3K14, MAP3K15, MAP3K3, MAP3K4, MAP3K5, MAP3K6, MAP3K7, MAP3K8, MAPK1, MAPK10, MAPK11, MAPK12, MAPK13, MAPK14, MAPK15,
MAPK3, MAPK4, MAPK6, MAPK7, MAPK8, MAPK8IP1, MAPKAPK3, MAPT, MARCHF7, MARCKS, MAT2A, MAX, MBD4, MC3R, MC4R, MCL1, MCM2, MCM6, MCM7, MDFIC, MDK, MDM2, MECOM, MECP2, MED12,
MED25, MEF2A, MEF2C, MEF2D, MELK, MEOX2, MET, METAP2, MFAP4, MFAP5, MFSD1, MGMT, MIB1, MIB2, MICAL2, MITF, MKNK2, MKX, MLH1, MLH3, MME, MMP1, MMP12, MMP13, MMP14,
MMP16, MMP2, MMP3, MMP7, MMP9, MMUT, MNT, MOB3C, MORN5, MPDZ, MPEG1, MPHOSPH8, MPO, MPP1, MPP2, MPV17L, MRAS, MRC1, MRPL16, MRTFA, MRTFB, MSH2, MSH3, MSH6, MSTN,
MSX1, MSX2, MT-ATP6, MT2A, MTCH2, MTDH, MTHFR, MTOR, MTSS1, MTSS2, MUTYH, MXRA5, MYBPC3, MYC, MYCBP2, MYCL, MYCN, MYD88, MYG1, MYH11, MYH6, MYH9, MYL12A, MYL2, MYL3,
MYL6, MYL9, MYLK, MYO6, MYO9B, MYOCD, MYOD1, MYOF, MYOZ2, MYSM1, NALCN, NANOG, NAV3, NCAM1, NCK1, NCKAP1, NCKAP1L, NCOA3, NCOR1, NCSTN, NEB, NEDD4L, NEDD8, NEDD9, NEFL,
NEGR1, NEK2, NES, NF1, NF2, NFASC, NFAT5, NFATC1, NFE2L2, NFKB1, NFKB2, NFKBIA, NFKBIZ, NGB, NGF, NGFR, NHERF1, NHERF2, NHERF4, NID2, NIM1K, NIPBL, NKX2-1, NKX2-2, NKX2-5,
NME8, NOD1, NODAL, NOG, NOTCH1, NOTCH2, NOTCH3, NOTCH4, NOX4, NPIPB5, NPL, NPRL2, NR0B1, NR0B2, NR2C2, NR2F2, NR3C1, NR4A1, NRAS, NRCAM, NREP, NRG1, NRP1, NRP2, NSD1,
NSD2, NSMAF, NSMCE3, NT5E, NTF3, NTF4, NUMB, NUMBL, NUP188, OCLN, OCM, OCRL, ODC1, OGN, ONECUT1, OPRD1, OPRM1, OR2A12, OS9, OSMR, OSR1, OSR2, P2RY14, P4HB, PAEP,
PAG1, PAK1, PAK2, PAK3, PAK4, PAK5, PALB2, PALS1, PARD3, PARD3B, PARD6A, PARD6B, PARD6G, PASK, PATJ, PAX3, PAX5, PAX6, PAX8, PAX9, PAXIP1, PBRM1, PCBP3, PCDH12, PCSK1,
PDCD1LG2, PDCD4, PDCD6IP, PDGFA, PDGFB, PDGFC, PDGFD, PDGFRA, PDGFRB, PDHX, PDIA2, PDK4, PDLIM2, PDLIM3, PDP1, PDP2, PDPK1, PDZD11, PDZD2, PDZD7, PDZK1, PEAR1, PECAM1, PEG10, PGR,
PHACTR1, PHKA1, PHKA2, PHKB, PHLPP2, PI4KA, PIDD1, PIGA, PIK3C2A, PIK3C2B, PIK3C2G, PIK3CA, PIK3CB, PIK3CD, PIK3CG, PIK3R1, PIK3R2, PIK3R3, PIK3R4, PIK3R6, PIM1, PIM2, PIM3, PITX2, PKLR,
PKM, PKN2, PKN3, PKP2, PLA2G4A, PLAT, PLAU, PLAUR, PLCB1, PLCB2, PLCB3, PLCB4, PLCD1, PLCD3, PLCD4, PLCE1, PLCG1, PLCG2, PLCH1, PLCH2, PLCL1, PLCL2, PLCZ1, PLD1, PLEC,
PLEKHG4B, PLEKHH3, PLG, PLK1, PLOD1, PLPBP, PLSCR1, PLSCR2, PLSCR3, PLSCR4, PLSCR5, PLXND1, PMEPA1, PML, PMS1, PMS2, POLD1, POLE, POLR1F, POMC, POSTN, POTEF, POU5F1, PP2D1, PPARA,
PPARG, PPARGC1A, PPARGC1B, PPEF1, PPEF2, PPIA, PPIF, PPM1A, PPM1B, PPM1D, PPM1E, PPM1F, PPM1G, PPM1K, PPM1L, PPM1N, PPP1CA, PPP1CB, PPP1CC, PPP1R12A, PPP1R15A, PPP1R16B, PPP1R2, PPP1R8, PPP2CA,
PPP2CB, PPP2R1A, PPP2R1B, PPP2R2A, PPP2R2B, PPP2R5A, PPP2R5B, PPP2R5C, PPP2R5D, PPP2R5E, PPP3CA, PPP3CB, PPP3CC, PPP3R1, PPP4C, PPP5C, PPP5D1P, PPP6C, PPTC7, PRAM1, PRDM16, PRDM2, PRF1, PRKAA1, PRKAA2,
PRKAB1, PRKAB2, PRKACB, PRKAG2, PRKAR1A, PRKCA, PRKCB, PRKCD, PRKCE, PRKCQ, PRKCZ, PRKDC, PRKG1, PRKN, PRKX, PRNP, PROM1, PROX1, PRPSAP1, PRRX1, PRRX2, PSEN1, PSEN2, PSENEN, PSMB8,
PSMD2, PSRC1, PTCH1, PTCRA, PTEN, PTER, PTF1A, PTGDS, PTGER2, PTGER3, PTGER4, PTGS1, PTGS2, PTH1R, PTHLH, PTK2, PTPA, PTPN1, PTPN11, PTPN12, PTPN13, PTPN14, PTPN18, PTPN2, PTPN20,
PTPN21, PTPN22, PTPN23, PTPN3, PTPN4, PTPN5, PTPN6, PTPN7, PTPN9, PTPRA, PTPRB, PTPRC, PTPRD, PTPRE, PTPRF, PTPRG, PTPRH, PTPRJ, PTPRK, PTPRM, PTPRN, PTPRN2, PTPRO, PTPRQ, PTPRR,
PTPRS, PTPRT, PTPRU, PTPRZ1, PXN, PYY, QPCT, RAB11A, RAB11B, RAB12, RAB14, RAB20, RAB22A, RAB23, RAB25, RAB2A, RAB2B, RAB31, RAB39A, RAB39B, RAB42, RAB4A, RAB4B, RAB5C, RAB7A,
RAB7B, RAB9B, RABGEF1, RABL2A, RABL2B, RAC1, RAC2, RAC3, RAD51, RAD51B, RAD51C, RAD51D, RAF1, RAG1, RAG2, RALA, RALB, RALGPS2, RANBP2, RAP1A, RAP1B, RAP2A, RAP2B, RAP2C, RAPGEF1,
RAPGEF2, RARA, RARB, RARG, RASA1, RASD1, RASD2, RASGRP3, RASGRP4, RASL10A, RASL10B, RASL11A, RASL11B, RASL12, RASSF1, RB1, RBL1, RBL2, RBM28, RBM42, RBPJ, RCBTB1, RCVRN, RECK, REEP5,
REL, RELA, RELB, RELN, RELT, REM1, REM2, REN, RERG, RERGL, RESP18, RET, RFC2, RFC4, RGCC, RGS1, RGS10, RGS11, RGS12, RGS13, RGS14, RGS16, RGS17, RGS18, RGS19,
RGS2, RGS20, RGS21, RGS3, RGS4, RGS5, RGS6, RGS7, RGS8, RGS9, RHBDL3, RHEB, RHEBL1, RHO, RHOA, RHOB, RHOBTB1, RHOBTB2, RHOBTB3, RHOC, RHOD, RHOF, RHOG, RHOH, RHOJ,
RHOQ, RHOT1, RHOT2, RHOU, RHOV, RHPN1, RHPN2, RICTOR, RIN3, RIPK4, RIT1, RIT2, RND1, RND2, RND3, RNF41, RNF43, RNF6, ROBO1, ROCK1, ROCK2, RORC, RPL10, RPL10L, RPL24,
RPS26, RPS27A, RPS6, RPS6KB1, RPS6KC1, RPTOR, RRAD, RRAS, RRAS2, RSL24D1, RSPO1, RTL10, RUFY2, RUNX2, RUNX3, RXRA, RYR2, S100A10, S100A14, S100A2, S100A4, S100A6, S100A8, S100B, S100PBP,
SAG, SAMD5, SAMD7, SAMSN1, SAR1A, SASH1, SASH3, SCGB1A1, SCN5A, SCPEP1, SCRIB, SCUBE3, SDC3, SDC4, SDHC, SEC23A, SEC63, SEMA3B, SEMA3F, SEMA4A, SEMA4F, SEMA4G, SEMA5A, SERPINA3, SERPINB5,
SERPINE1, SERPINE2, SETD2, SFN, SFRP1, SFRP2, SFRP4, SGCA, SGCD, SGK1, SGK3, SH2B1, SH2D1A, SH2D1B, SH3KBP1, SH3PXD2A, SHANK1, SHANK2, SHC1, SHC2, SHC3, SHC4, SHH, SHOX2, SHROOM3,
SIL1, SIN3A, SIRT1, SIX1, SIX2, SIX4, SIX5, SKIL, SKP1, SLAIN1, SLC11A1, SLC11A2, SLC16A3, SLC16A4, SLC16A8, SLC22A2, SLC22A3, SLC2A1, SLC2A10, SLC2A4, SLC2A9, SLC35F5, SLC3A2, SLC4A1, SLC4A10,
SLC4A7, SLC52A3, SLC6A4, SLC6A7, SLC6A8, SLC9A9, SLIT2, SLIT3, SMAD1, SMAD2, SMAD3, SMAD4, SMAD5, SMAD6, SMAD7, SMAD9, SMAP1, SMARCA4, SMARCC1, SMARCC2, SMN1, SMN2, SMOC1, SMPD2, SMTN,
SMURF1, SMURF2, SNAI1, SNAI2, SNCA, SND1, SNRNP70, SNX1, SNX19, SNX2, SNX4, SNX5, SNX6, SOAT1, SOCS1, SOCS3, SOCS5, SOD1, SORBS1, SORBS2, SORT1, SOS1, SOS2, SOST, SOX2,
SOX4, SOX5, SOX6, SOX9, SP1, SP5, SP6, SP7, SPARC, SPART, SPDEF, SPEN, SPI1, SPINT1, SPINT2, SPINT3, SPINT4, SPNS1, SPNS2, SPNS3, SPO11, SPON1, SPP1, SPRY1, SPRY2,
SPSB1, SPTBN1, SPX, SRC, SRD5A1, SRD5A2, SRD5A3, SREBF2, SRF, SRRM1, SRSF1, SSH3, SST, STAT1, STAT2, STAT3, STAT4, STAT5A, STAT5B, STAT6, STK11, STK40, STRADB, STRAP, SUCLG1,
SUGCT, SVIL, SYNE1, SYNE2, SYNGAP1, SYNJ1, SYNJ2, SYNJ2BP, SYP, SYT5, TAAR9, TAB1, TAB2, TAF1B, TAF7, TAF7L, TAGLN, TAL1, TAMALIN, TBKBP1, TBP, TBX1, TBX15, TBX18, TBX21,
TBX22, TCF7L2, TEK, TERT, TEX26, TFAP2A, TFAP2B, TFAP2C, TFAP2E, TFG, TFPI, TFPI2, TFRC, TGFA, TGFB1, TGFB1I1, TGFB2, TGFB3, TGFBI, TGFBR1, TGFBR3, TGFBRAP1, TGIF1, THBD, THBS1,
THBS2, THY1, TICAM2, TIE1, TIMP1, TIMP2, TIMP3, TJP1, TK1, TLN1, TLR1, TLR10, TLR2, TLR3, TLR4, TLR5, TLR6, TLR7, TLR8, TLR9, TMEM18, TMEM9, TNF, TNFAIP3, TNFRSF10A,
TNFRSF10B, TNFRSF1A, TNFRSF1B, TNFRSF21, TNFSF10, TNFSF11, TNFSF12, TNFSF9, TNKS, TNNT2, TNS1, TNS3, TNXB, TOB1, TOB2, TOPBP1, TP53, TP53RK, TP63, TPM1, TRADD, TRAF1, TRAF3, TRAF4, TRAF6,
TRAF7, TRAP1, TRIB1, TRIB2, TRIB3, TRIM23, TRIM59, TRIM69, TRIO, TRPM8, TRPS1, TSC2, TSC22D1, TSKU, TSR1, TSSK1B, TSSK2, TSSK3, TSSK4, TSSK6, TTC28, TTC3, TTN, TTR, TUB,
TUBB4A, TWIST1, TWIST2, TXNDC5, TXNIP, UAP1, UAP1L1, UBA52, UBA7, UBB, UBC, UBE2A, UBE2B, UBE2C, UBE2D1, UBE2D2, UBE2D3, UBE2D4, UBE2E1, UBE2E2, UBE2E3, UBE2G1, UBE2G2, UBE2I, UBE2J1,
UBE2K, UBE2L3, UBE2L6, UBE2M, UBE2N, UBE2O, UBE2R2, UBE2S, UBE2T, UBE2U, UBE2W, UBE2Z, UBQLN1, UCHL5, UCK2, UGP2, USH1C, USP15, USP32, UTP25, VAMP3, VASN, VASP, VAV1, VAV2,
VAV3, VCAM1, VCAN, VCL, VCP, VEGFA, VEGFC, VEGFD, VILL, VIM, VPREB1, VPS35, VPS39, VRK2, VWF, WAS, WASL, WDFY2, WDR64, WDTC1, WEE1, WFDC13, WFDC6, WFDC8, WHRN,
WIF1, WLS, WNT1, WNT10A, WNT10B, WNT11, WNT16, WNT2, WNT2B, WNT3, WNT3A, WNT4, WNT5A, WNT5B, WNT6, WNT7A, WNT7B, WNT8B, WNT9A, WNT9B, WT1, WWOX, WWP1, WWTR1, XBP1,
XCR1, XIAP, XPO1, XPR1, XRCC3, XRCC4, YAP1, YBX1, YWHAB, YWHAE, YWHAG, YWHAH, YWHAQ, YWHAZ, ZAP70, ZBTB17, ZBTB4, ZBTB47, ZEB1, ZEB2, ZFAND2A, ZFAND2B, ZFAND5, ZFP36L1, ZFP69,
ZFP90, ZFPM2, ZFYVE1, ZFYVE16, ZFYVE19, ZFYVE9, ZIC3, ZIM2, ZNF32, ZNF469, ZNF503, ZNF510, ZNF513, ZNF607, ZNF618, ZNF622, ZNF652, ZNF703, ZNF750, ZNF75D
